Gene list: 12082545-Table2b
Species: Homo sapiens
Database: Harmonizome dataset GeneSigDB Published Gene Signatures
Study: PMID:12082545
Link: http://genesigdb.org/genesigdb/signaturedetail.jsp?signatureId=12082545-Table2b
Set type: PubMedID
Association: gene-PubMedID associations by PubMedID of publication reporting gene signature
Measurement: association by data aggregation

Genes (34):
- AASDHPPT (aminoadipate-semialdehyde dehydrogenase-phosphopantetheinyl transferase)
- API5 (apoptosis inhibitor 5)
- BAK1 (BCL2 antagonist/killer 1)
- BGN (biglycan)
- CAMK2G (calcium/calmodulin dependent protein kinase II gamma)
- CBFA2T3 (CBFA2/RUNX1 partner transcriptional co-repressor 3)
- CCL20 (C-C motif chemokine ligand 20)
- CCR1 (C-C motif chemokine receptor 1)
- CDHR1 (cadherin related family member 1)
- CHGB (chromogranin B)
- CHRM3 (cholinergic receptor muscarinic 3)
- COL1A1 (collagen type I alpha 1 chain)
- CREM (cAMP responsive element modulator)
- DCX (doublecortin)
- DDX1 (DEAD-box helicase 1)
- DIAPH3 (diaphanous related formin 3)
- DKC1 (dyskerin pseudouridine synthase 1)
- EIF4A1 (eukaryotic translation initiation factor 4A1)
- GOLIM4 (golgi integral membrane protein 4)
- HLA-DQA1 (major histocompatibility complex, class II, DQ alpha 1)
- ISG15 (ISG15 ubiquitin like modifier)
- LDHA (lactate dehydrogenase A)
- NELFA (negative elongation factor complex member A)
- NEO1 (neogenin 1)
- NSD2 (nuclear receptor binding SET domain protein 2)
- PARN (poly(A)-specific ribonuclease)
- PDIA4 (protein disulfide isomerase family A member 4)
- PRSS8 (serine protease 8)
- PSMC2 (proteasome 26S subunit, ATPase 2)
- SLC7A1 (solute carrier family 7 member 1)
- SMARCC1 (SWI/SNF related BAF chromatin remodeling complex subunit C1)
- TPI1 (triosephosphate isomerase 1)
- UROS (uroporphyrinogen III synthase)
- XRCC5 (X-ray repair cross complementing 5)
